Disease: blepharocheilodontic syndrome 1
Species: Danio rerio
Database: Alliance of Genome Resources disease annotations
Description: A blepharocheilodontic syndrome that has material basis in heterozygous mutation in the CDH1 gene on chromosome 16q22.
Identifier: DOID:0080345
Synonyms: BCDS1
Parent terms: is a blepharocheilodontic syndrome
Evidence codes: IEA electronic annotation

Associated genes (2):
- cdh1 (cadherin 1, type 1, E-cadherin (epithelial)): implicated via orthology, IEA based on CDH1 (Hsa)
- si:dkey-30c15.12 (si:dkey-30c15.12): implicated via orthology, IEA based on CDH1 (Hsa)
